scrib
Homo sapiens, Harmonizome dataset GeneRIF Biological Term Annotations

scribbled planar cell polarity protein. This gene encodes a protein that was identified as being similar to the Drosophila scribble protein. The mammalian protein is involved in tumor suppression pathways. As a scaffold protein involved in cell polarization processes, this protein binds to many other proteins. The encoded protein binds to papillomavirus E6 protein via its PDZ domain and the C-terminus of E6. Two alternatively spliced transcript variants that encode different protein isoforms have been found for this gene. [provided by RefSeq, Nov 2011] (NCBI Entrez Gene Database, 23513)

Set type: biological term
Association: gene-biological term associations from literature-supported statements describing functions of genes
Measurement: association by literature curation

Genes (15):
- AKT1 (AKT serine/threonine kinase 1)
- CDH1 (cadherin 1)
- DLG1 (discs large MAGUK scaffold protein 1)
- KRAS (KRas proto-oncogene, GTPase)
- LPP (LIM domain containing preferred translocation partner in lipoma)
- MAGI1 (membrane associated guanylate kinase, WW and PDZ domain containing 1)
- MCC (MCC regulator of Wnt signaling pathway)
- MIR296 (microRNA 296)
- NOS1AP (nitric oxide synthase 1 adaptor protein)
- PHLPP1 (PH domain and leucine rich repeat protein phosphatase 1)
- PUF60 (poly(U) binding splicing factor 60)
- SCRIB (scribble planar cell polarity protein)
- TRIP6 (thyroid hormone receptor interactor 6)
- VANGL1 (VANGL planar cell polarity protein 1)
- VIM (vimentin)
